# neuregulin binding

Organism: Rattus norvegicus
Source: Gene Ontology annotations
Aspect: molecular function
Evidence codes: IBA biological aspect of ancestor; IEA electronic annotation; IMP mutant phenotype; ISO sequence orthology; ISS sequence or structural similarity

Binding to a neuregulin, a member of the EGF family of growth factors.

Genes annotated directly (5):
- Erbb3 (erb-b2 receptor tyrosine kinase 3): enables, IMP PMID:14711829; ISS; IBA; ISO
- Itga6 (integrin subunit alpha 6): enables, ISO
- Itgav (integrin subunit alpha V): contributes to, IEA; ISO
- Itgb3 (integrin subunit beta 3): contributes to, IEA; ISO
- Itgb4 (integrin subunit beta 4): contributes to, ISS; ISO

Identifier: GO:0038132
Parent terms: is a growth factor binding
